Disease: beta-mannosidosis
Species: Rattus norvegicus
Database: Rat Genome Database disease ontology annotations
Description: A lysosomal storage disease that has material basis in deficiency of the beta-A-manosidase enzyme resulting in the disruption of N-linked glycoprotein oligosaccharide catabolism.
Identifier: DOID:3633
Synonyms: BETA-D-MANNOSIDOSIS; beta-mannosidase deficiencies; beta Mannosidase Deficiency; beta-Mannosidoses; Lysosomal beta A Mannosidosis; Lysosomal beta-Mannosidase Deficiencies
Parent terms: is a lysosomal storage disease; is a Mannosidase Deficiency Diseases
Evidence codes: ISO sequence orthology; ISS sequence or structural similarity

Genes annotated directly (2):
- Adgrv1 (adhesion G protein-coupled receptor V1): ISO from ClinVar PMID:28492532
- Manba (mannosidase beta): ISO from CTD; ISO from OMIM; ISO from ClinVar PMID:12468273; 1 more
